Organism: Danio rerio
Source: Alliance of Genome Resources disease annotations
Evidence codes: IEA electronic annotation

Associated genes (1):
- irf6 (interferon regulatory factor 6): implicated via orthology, IEA based on IRF6 (Hsa)

Disease: orofacial cleft 6
An orofacial cleft that has material basis in variation in an enhancer of the IRF6 gene on chromosome 1q32.
Identifier: DOID:0080593
Synonyms: OFC6
Parent terms: is a orofacial cleft; is a autosomal dominant disease
